Organism: Gallus gallus
Source: Gene Ontology annotations
Aspect: biological process
Evidence codes: IEA electronic annotation

Genes annotated directly: involved in, IEA (6):
- A0A8V0YVX2
- KIF14 (kinesin family member 14)
- NKX6-2 (NK6 homeobox 2)
- SIRT2 (sirtuin 2)
- TENM4 (teneurin transmembrane protein 4)
- ZPR1 (ZPR1 zinc finger)

Further genes annotated to more specific terms (6):
CST7, IGF1, LOC101748577, RNF10, TNFRSF1B, TNFRSF21

GO term: regulation of myelination
Any process that modulates the frequency, rate or extent of the formation of a myelin sheath around nerve axons.
Identifier: GO:0031641
Parent terms: is a regulation of cellular process; is a regulation of nervous system development
Regulates: regulates myelination
Child terms with annotated genes: negative regulation of myelination (1); positive regulation of myelination (5)
